Organism: Homo sapiens
Source: miEAA, GO Annotations indirect mature

microRNAs (2):
- hsa-miR-1-3p
- hsa-miR-106b-5p

microRNA set: endoplasmic reticulum polarization (GO:0061163)
